# membrane raft

Organism: Homo sapiens
Source: Harmonizome dataset COMPARTMENTS Curated Protein Localization Evidence Scores
Set type: cellular component
Association: protein-cellular component associations by integrating evidence from manual literature curation
Measurement: association by literature curation

Any of the small (10-200 nm), heterogeneous, highly dynamic, sterol- and sphingolipid-enriched membrane domains that compartmentalize cellular processes. Small rafts can sometimes be stabilized to form larger platforms through protein-protein and protein-lipid interactions. (Gene Ontology, GO_0045121)

Genes (203):
LCK, EGFR, SLC6A4, SULF1, CAVIN3, PLSCR1, OLR1, ARID3A, ARID3C, CAVIN1, PTGIS, ANGPT1, LIPE, PARK7, CD55, NPHS2, GHSR, IKBKB, CAVIN2, CAV2, CLN3, THY1, FLOT1, KIF18A, MYO1C,
STOML2, NOS3, FLOT2, CARD11, NTSR1, SNAP25, PPP2R1B, SCARB1, HYAL2, CAV1, EHD2, MAL, CLIP3, CXADR, DPP4, PACSIN2, STOM, LYN, CD24, LAMTOR4, LAMTOR5, FAIM2, LAMTOR1, LAMTOR2, TRPM8,
PPT1, KDR, DLC1, MAPK3, CD48, LAMTOR3, MAPK1, TEK, S1PR1, PI4K2A, HCK, CRIPTO, FAS, SHH, CD226, RANGRF, MLC1, PLVAP, STX12, SELE, PIKFYVE, LAT, CAPN2, ABCA1, GPM6B,
TGFBR2, TNFRSF1B, CD79A, SRC, MAL2, MALL, MYOF, FURIN, ATP2B4, BTK, ACE2, RAP2B, SCN5A, RFTN1, IRS1, TNFRSF1A, PSEN1, ITLN1, F2R, TNF, KCNMA1, APP, LAT2, DMD, INSR,
PAG1, PRNP, KCNA5, CDH13, GPC1, ITGB1, LRP8, SORBS1, HDAC6, MYADM, PTCH1, ADAM17, CAV3, CRB2, ADCY2, JAK2, PSEN2, GJA1, ANXA13, AKAP6, NOS1, RAB5A, LRRK2, PLLP, GRIP1,
PCM1, IGF1R, SGCA, FASLG, P2RX1, SLC9A1, BCL10, P2RY12, KCNN4, ANK2, MS4A2, SLC34A1, FADD, PRKCZ, P2RX3, SDC4, PTK2B, TSC2, SMPD2, TRPC1, DAG1, NPC1, HPSE, EFNB1, CD36,
SLC2A1, GPRC5B, CSK, BMPR2, DCC, STOML3, EZR, RIPK1, KCNA3, ITGA1, TRAF2, CHRNA7, BIRC3, UMOD, BSG, TRPC4, CASP8, NHERF1, GSK3B, PDZK1, CCDC6, OPRD1, CHRFAM7A, RET, SLC22A6,
HMOX1, ATP1B3, ATP1B1, NFAM1, CACNA1H, CACNA1C, RHOQ, CD14, EDNRB, DLG1, CBL, KRAS, GNAI2, GNAI3, TRADD, NPHS1, CDH15, TNR, ATP1A2, STX2, SLC6A2, STAT6, RTN4RL1, RTN4RL2, UTRN,
CD4, ATP1A1, EPHB1
